Gene set: Salivary Gland-plasma Cell
Species: Homo sapiens
Database: Enrichr library Tabula Sapiens
Set type: marker genes of a cell type
Resource: https://tabula-sapiens-portal.ds.czbiohub.org/

Genes (100):
NFKBIA, RPS14, MT-CO1, HSPA1B, RPL23A, RPS18, RPL8, RPS28, SSR4, RPL41, RPS6, RPS19, RPL19, RPL13A, IGLL5, RPL12, FKBP11, RPL35A, RPLP1, RPL29, RPL7A, SLPI, SEC11C, RPS2, RPL27A,
EIF1, ZFP36L2, MT-ATP6, JUND, RPS23, RPLP0, B2M, MT-ND5, RPL37, RPL34, RPS21, MT-ND4, RPS29, TMSB4X, RPL10A, RPLP2, MT-CO3, RPL18, RPS11, RPS20, RPL35, CYBA, HERPUD1, FAU, MZB1,
FTH1, KLF6, MT-CYB, RPS15, FOS, PTMA, RPL5, RPL3, RPL30, RPS8, RPL9, DERL3, RPS3, RPL18A, HSP90AB1, RPS16, XBP1, EEF1A1, RPL11, MT-ND3, RPL36, RPS15A, RPS27A, TPT1, JCHAIN,
HTN3, MT-ND1, MT-ND2, RPL37A, HSP90AA1, RPS4X, UBA52, HSP90B1, RPL15, JUN, RPL28, MT-CO2, RPL6, HSPA1A, RPL32, RPS5, VIM, FOSB, TSC22D3, BTG2, RPS27, RPL39, RPL21, RPS9, FTL
